Disease: amelogenesis imperfecta
Species: Caenorhabditis elegans
Database: Alliance of Genome Resources disease annotations
Description: A dental enamel hypoplasia characterized by abnormal enamel formation.
Identifier: DOID:2187
Synonyms: congenital enamel hypoplasia
Parent terms: is a monogenic disease; is a dental enamel hypoplasia
Child terms with annotated genes: Heimler syndrome 1 (1); amelogenesis imperfecta type 1J (5); amelogenesis imperfecta type 4 (1); amelogenesis imperfecta type 1H (1); amelogenesis imperfecta type 1G (1); Jalili syndrome (3); Kohlschutter-Tonz syndrome (18); Amelogenesis Imperfecta Hypomaturation Type (2)
Evidence codes: IEA electronic annotation

Associated genes (1):
- famk-1 (Extracellular serine/threonine protein kinase CeFam20): implicated via orthology, IEA based on FAM20C (Hsa)

Further genes annotated to more specific terms (31):
avr-14, avr-15, B0285.6, ceh-43, cnnm-1, cnnm-2, cnnm-3, eat-4, glc-1, glc-2, glc-3, glc-4, H14A12.3, idhg-1, idhg-2, nac-1, nac-2, nac-3, nmr-1, nmr-2, pat-3, pho-5, pho-6, pho-7, pho-8,
pho-9, prx-1, rbc-2, vglu-2, vglu-3, zmp-5
